# abnormal paravertebral ganglion morphology

Organism: Mus musculus
Source: Mouse Genome Informatics, Mammalian Phenotype annotations of single-gene genotypes

any structural anomaly of the groups of postsynaptic neurons located at intervals along the sympatheic trunk, including the superior cervical, middle cervical and stellate (cervicothoracic) ganglia as well as the thoracic, lumbar and sacral ganglia

Genes whose perturbation gives this phenotype (4):
- Erbb3 (erb-b2 receptor tyrosine kinase 3): Erbb3<tm2Cbm>/Erbb3<tm2Cbm> PMID:9637684
- Dll3 (delta like canonical Notch ligand 3): Dll3<tm1Rbe>/Dll3<tm1Rbe> PMID:11923214
- Sema3a (sema domain, immunoglobulin domain (Ig), short basic domain, secreted, (semaphorin) 3A): Sema3a<tm1.1Tyag>/Sema3a<tm1.1Tyag> PMID:9331345
- Erbb2 (erb-b2 receptor tyrosine kinase 2): Erbb2<tm1Mul>/Erbb2<tm1Mul> PMID:11809799; Erbb2<tm2Mul>/Erbb2<tm2Mul> PMID:11809799; Erbb2<tm8.1(Erbb2)Mul>/Erbb2<tm8.1(Erbb2)Mul> PMID:15051890

Further genes annotated to more specific terms (46):
Actn4, Adcy9, Alk, Artn, Atp11a, B9d2, Bax, Bcl2, Brd2, Cfap53, Chtop, Coro1c, Creb1, Dusp1, Egln3, Elp1, Ffar3, Gdnf, Gfra3, H13, Hrk, Kifbp, Ltap1, Maged1, Morc2a,
Myo9a, Nf1, Ngf, Npat, Nsun2, Ntf3, Ntrk1, Pds5b, Phox2a, Polb, Psph, Rala, Ret, Rpgrip1l, Setd5, Sh3pxd2a, Slc20a2, Smg9, Sox10, Ssr2, Unk

Identifier: MP:0008317
Synonyms: abnormal chain ganglia; abnormal chain ganglion; abnormal ganglia of sympathetic trunk; abnormal paravertebral ganglia; abnormal sympathetic chain ganglia
Parent terms: is a abnormal sympathetic ganglion morphology
Child terms with annotated genes: paravertebral ganglia hyperplasia (1); abnormal superior cervical ganglion morphology (46); abnormal stellate ganglion morphology (5); reduced sympathetic cervical ganglion size (16)
